skeletal muscle contraction (GO:0003009)
Homo sapiens, miEAA, GO Annotations indirect mature

microRNAs (153):
hsa-miR-4693-3p, hsa-miR-5698, hsa-miR-6790-3p, hsa-miR-4652-3p, hsa-miR-375-3p, hsa-miR-9500, hsa-miR-4665-5p, hsa-miR-4739, hsa-miR-5192, hsa-miR-3192-3p, hsa-miR-6778-3p, hsa-miR-3689a-3p, hsa-miR-520b-3p, hsa-miR-5196-5p, hsa-miR-4271, hsa-miR-4646-5p, hsa-miR-519d-3p, hsa-miR-877-3p, hsa-miR-3689b-3p, hsa-miR-203b-3p, hsa-miR-3127-5p, hsa-miR-6832-5p, hsa-miR-128-3p, hsa-miR-373-3p, hsa-miR-5787,
hsa-miR-20b-5p, hsa-miR-6499-3p, hsa-miR-513c-3p, hsa-miR-4756-5p, hsa-miR-5680, hsa-miR-186-3p, hsa-miR-7111-5p, hsa-miR-7851-3p, hsa-miR-4680-5p, hsa-miR-302c-3p, hsa-miR-18a-3p, hsa-miR-1913, hsa-miR-3174, hsa-miR-6873-5p, hsa-miR-4506, hsa-miR-20b-3p, hsa-miR-1321, hsa-miR-4728-5p, hsa-miR-6848-3p, hsa-miR-6798-5p, hsa-miR-615-3p, hsa-miR-6779-5p, hsa-miR-8071, hsa-miR-6870-5p, hsa-miR-106a-5p,
hsa-miR-6729-3p, hsa-miR-4258, hsa-miR-412-3p, hsa-miR-378a-5p, hsa-miR-4651, hsa-miR-149-3p, hsa-miR-6828-5p, hsa-miR-4785, hsa-miR-363-5p, hsa-miR-6821-3p, hsa-miR-5000-5p, hsa-miR-520a-3p, hsa-miR-658, hsa-miR-3686, hsa-miR-335-5p, hsa-miR-93-5p, hsa-miR-150-5p, hsa-miR-125a-3p, hsa-miR-4502, hsa-miR-6780b-5p, hsa-miR-1275, hsa-miR-185-3p, hsa-miR-106b-5p, hsa-miR-4480, hsa-miR-4505,
hsa-miR-3691-3p, hsa-miR-608, hsa-miR-3934-5p, hsa-miR-4684-5p, hsa-miR-7158-3p, hsa-miR-6133, hsa-miR-4306, hsa-miR-7106-5p, hsa-miR-764, hsa-miR-1273h-5p, hsa-miR-6883-5p, hsa-miR-6760-5p, hsa-miR-193b-3p, hsa-miR-6731-5p, hsa-miR-520g-3p, hsa-miR-6785-5p, hsa-miR-5010-5p, hsa-miR-762, hsa-miR-4428, hsa-miR-6516-5p, hsa-miR-20a-5p, hsa-miR-6799-5p, hsa-miR-6716-5p, hsa-miR-4525, hsa-miR-4498,
hsa-miR-455-3p, hsa-miR-1224-3p, hsa-miR-302b-3p, hsa-miR-520d-3p, hsa-miR-302a-3p, hsa-miR-490-3p, hsa-miR-6127, hsa-miR-3606-3p, hsa-miR-372-3p, hsa-miR-377-5p, hsa-miR-4732-5p, hsa-miR-302e, hsa-miR-6780a-5p, hsa-miR-25-5p, hsa-miR-520h, hsa-miR-5001-5p, hsa-miR-4762-3p, hsa-miR-3137, hsa-miR-4533, hsa-miR-3689c, hsa-miR-302d-3p, hsa-miR-2467-3p, hsa-miR-513a-3p, hsa-miR-526b-3p, hsa-miR-17-5p,
hsa-miR-6782-5p, hsa-miR-520c-3p, hsa-miR-4723-5p, hsa-miR-324-3p, hsa-miR-1249-5p, hsa-miR-6843-3p, hsa-miR-6129, hsa-miR-30b-3p, hsa-miR-6086, hsa-miR-6797-5p, hsa-miR-3663-5p, hsa-miR-5588-3p, hsa-miR-4510, hsa-miR-520e-3p, hsa-miR-4725-3p, hsa-miR-6745, hsa-miR-4743-3p, hsa-miR-185-5p, hsa-miR-6130, hsa-miR-4644, hsa-miR-6830-3p, hsa-miR-8085, hsa-miR-625-5p, hsa-miR-4492, hsa-miR-204-3p,
hsa-miR-3192-5p, hsa-miR-512-3p, hsa-miR-4747-5p
